18205922-Table1
Homo sapiens, Harmonizome dataset GeneSigDB Published Gene Signatures

Study: PMID:18205922
Link: http://genesigdb.org/genesigdb/signaturedetail.jsp?signatureId=18205922-Table1
Set type: PubMedID
Association: gene-PubMedID associations by PubMedID of publication reporting gene signature
Measurement: association by data aggregation

Genes (52):
- PTGS2 (prostaglandin-endoperoxide synthase 2)
- PHGDH (phosphoglycerate dehydrogenase)
- OAS1 (2'-5'-oligoadenylate synthetase 1)
- ABCA8 (ATP binding cassette subfamily A member 8)
- RARRES1 (retinoic acid receptor responder 1)
- FGF1 (fibroblast growth factor 1)
- BCL2A1 (BCL2 related protein A1)
- MX1 (MX dynamin like GTPase 1)
- CXCR4 (C-X-C motif chemokine receptor 4)
- ISG15 (ISG15 ubiquitin like modifier)
- PDK4 (pyruvate dehydrogenase kinase 4)
- GBP1 (guanylate binding protein 1)
- CXCL1 (C-X-C motif chemokine ligand 1)
- PIK3R1 (phosphoinositide-3-kinase regulatory subunit 1)
- RGS4 (regulator of G protein signaling 4)
- HSD11B1 (hydroxysteroid 11-beta dehydrogenase 1)
- CXCL3 (C-X-C motif chemokine ligand 3)
- CSF3 (colony stimulating factor 3)
- CUL4B (cullin 4B)
- TLR2 (toll like receptor 2)
- CCN5 (cellular communication network factor 5)
- IFI44L (interferon induced protein 44 like)
- ISG20 (interferon stimulated exonuclease gene 20)
- COMP (cartilage oligomeric matrix protein)
- EFEMP1 (EGF-like fibulin extracellular matrix protein 1)
- PLA2G2A (phospholipase A2 group IIA)
- SMS (spermine synthase)
- LY6E (lymphocyte antigen 6 family member E)
- NMB (neuromedin B)
- RSAD2 (radical S-adenosyl methionine domain containing 2)
- IFI44 (interferon induced protein 44)
- HERC5 (HECT and RLD domain containing E3 ubiquitin protein ligase 5)
- IL23A (interleukin 23 subunit alpha)
- ADORA2A (adenosine A2a receptor)
- PTX3 (pentraxin 3)
- HERC6 (HECT and RLD domain containing E3 ubiquitin protein ligase family member 6)
- IFIT3 (interferon induced protein with tetratricopeptide repeats 3)
- CDK5RAP2 (CDK5 regulatory subunit associated protein 2)
- VCAN (versican)
- IFIT1 (interferon induced protein with tetratricopeptide repeats 1)
- LXN (latexin)
- CCL20 (C-C motif chemokine ligand 20)
- IFI6 (interferon alpha inducible protein 6)
- CLGN (calmegin)
- DDX10 (DEAD-box helicase 10)
- MT1E (metallothionein 1E)
- ID3 (inhibitor of DNA binding 3)
- IL1RN (interleukin 1 receptor antagonist)
- IFI27 (interferon alpha inducible protein 27)
- THBS2 (thrombospondin 2)
- GSDME (gasdermin E)
- STS (steroid sulfatase)
